Cell type: Macrophage, Muscle
Species: Homo sapiens
Database: CellMarker 2.0
Cell Ontology: CL:0000235
Papers: Proteomic Profiling Unravels a Key Role of Specific Macrophage Subtypes in Sporadic Inclusion Body Myositis. Frontiers in immunology 2019 (PMID 31143183) | Integrated genomic and proteomic analyses identify stimulus-dependent molecular changes associated with distinct modes of skeletal muscle atrophy. Cell reports 2021 (PMID 34758314) | Human and rat skeletal muscle single-nuclei multi-omic integrative analyses nominate causal cell types, regulatory elements, and SNPs for complex traits. Genome research 2021 (PMID 34815310)
Tissue: Muscle
Condition: normal

Marker genes (4):
- CD163 (CD163 molecule): experiment (PMID 31143183)
- CD68 (CD68 molecule): experiment (PMID 31143183)
- F4/80: experiment (PMID 34758314)
- PTPRC (protein tyrosine phosphatase receptor type C): experiment (PMID 34815310)
